Organism: Mus musculus
Source: miEAA, GO Annotations indirect mature

microRNAs (5):
- mmu-miR-3473c
- mmu-miR-1894-5p
- mmu-miR-692
- mmu-miR-24-3p
- mmu-miR-324-3p

microRNA set: DNA conformation change (GO:0071103)
